ovarian follicle atresia
Homo sapiens, Gene Ontology annotations

A periodic process in which immature ovarian follicles degenerate and are subsequently re-absorbed.

Identifier: GO:0001552
Parent terms: is a developmental process involved in reproduction; part of female gonad development
Aspect: biological process
Evidence codes: IEA electronic annotation; ISS sequence or structural similarity

Genes annotated directly (1):
- HYAL3 (hyaluronidase 3): involved in, ISS; IEA
